# increased sebum secretion

Organism: Mus musculus (genes given as human orthologs)
Source: Harmonizome dataset MPO Gene-Phenotype Associations
Set type: phenotype
Association: gene-phenotype associations from phenotyping studies of knockout mice
Measurement: association by various assays depending on phenotype

increased production and/or release of the lipid-rich substance that is produced by the sebaceous glands, acts to lubricate and waterproof the skin and hair of mammals, and provides antibacterial activity; sebum is released by disintegrating sebocytes that are continuously replaced from progenitors in the periphery of the sebaceous gland; its composition varies across species (Mammalian Phenotype Ontology, MP_0013373)

Genes (1):
- ZDHHC21 (zDHHC palmitoyltransferase 21)

Link: http://www.informatics.jax.org/searches/Phat.cgi?id=MP:0013373
